TG(22:5(4Z,7Z,10Z,13Z,16Z)/20:2n6/18:3(9Z,12Z,15Z))
Homo sapiens, Harmonizome dataset HMDB Metabolites of Enzymes

Link: http://www.hmdb.ca/metabolites/HMDB55046
Set type: metabolite
Association: protein-metabolite associations by manual literature curation
Measurement: association by literature curation

Genes (34):
APOC3, LIPF, CES1, LIPG, MOGAT2, APOA1, CD36, LPL, DGAT1, LIPE, PNPLA3, PNLIPRP2, CETP, LIPA, APOA5, P4HB, CEL, CPT2, CPT1A, MGLL, PNLIPRP1, PLB1, CPT1B, PNLIP, LIPC,
PNPLA4, MTTP, MOGAT3, MOGAT1, APOA4, DGAT2, APOB, APOE, SLC27A1
